ritonavir
Homo sapiens, Harmonizome dataset GeneRIF Biological Term Annotations

A L-valine derivative in which the alpha-nitrogen of L-valinamide is substituted with a methyl{[2-(propan-2-yl)-1,3-thiazol-4-yl]methyl}carbamoyl group and the amide nitrogen by a (2S,4S,5S)-4-hydroxy-1,6-diphenyl-5-{[(1,3-thiazol-5-ylmethoxy)carbonyl]amino}hexan-2-yl group. An antiretroviral drug from the protease inhibitor class used to treat HIV infection and AIDS, it is often used as a fixed-dose combination with another protease inhibitor, lopinavir. (Chemical Entities of Biological Interest Ontology, CHEBI_45409)

Set type: biological term
Association: gene-biological term associations from literature-supported statements describing functions of genes
Measurement: association by literature curation

Genes (8):
ABCB1, ACSS2, CYP3A4, CYP3A5, DUSP1, KBTBD3, NCEH1, NOS3
